Regulator (lncRNA or gene): lncRNA-ENST00000411554
Species: Homo sapiens
Database: LncTarD

Negatively regulated targets (1):
- MAPK1 (mitogen-activated protein kinase 1): Diabetic foot ulcers, immune response(-); PMID 30664216
